# TG(20:3(5Z,8Z,11Z)/20:5(5Z,8Z,11Z,14Z,17Z)/20:5(5Z,8Z,11Z,14Z,17Z))

Organism: Homo sapiens
Source: Harmonizome dataset HMDB Metabolites of Enzymes
Set type: metabolite
Association: protein-metabolite associations by manual literature curation
Measurement: association by literature curation

Genes (34):
APOA1 APOA4 APOA5 APOB APOC3 APOE CD36 CEL CES1 CETP CPT1A CPT1B CPT2 DGAT1 DGAT2 LIPA LIPC LIPE LIPF LIPG LPL MGLL MOGAT1 MOGAT2 MOGAT3
MTTP P4HB PLB1 PNLIP PNLIPRP1 PNLIPRP2 PNPLA3 PNPLA4 SLC27A1

Link: http://www.hmdb.ca/metabolites/HMDB51351
